# cholesterol import (GO:0070508)

Organism: Rattus norvegicus
Source: miEAA, GO Annotations indirect mature

microRNAs (3):
- rno-miR-125a-3p
- rno-miR-125a-5p
- rno-miR-455-5p
